GO term: histidyl-tRNA aminoacylation
Species: Homo sapiens
Database: Gene Ontology annotations
Description: The process of coupling histidine to histidyl-tRNA, catalyzed by histidyl-tRNA synthetase. The histidyl-tRNA synthetase is a class-II synthetase. The activated amino acid is transferred to the 3''-OH group of a histidine-accetping tRNA.
Identifier: GO:0006427
Parent terms: is a tRNA aminoacylation for protein translation
Aspect: biological process
Evidence codes: IBA biological aspect of ancestor; IDA direct assay; IEA electronic annotation

Genes annotated directly (2):
- HARS2 (histidyl-tRNA synthetase 2, mitochondrial): involved in, IEA; IBA
- HARS1 (histidyl-tRNA synthetase 1): involved in, IDA PMID:29235198; IEA; IBA
